Organism: Canis lupus familiaris
Source: Gene Ontology annotations
Aspect: biological process
Evidence codes: IBA biological aspect of ancestor; IEA electronic annotation

Genes annotated directly (3):
- FBXO5 (F-box protein 5): involved in, IBA; IEA
- RAD21 (RAD21 cohesin complex component): involved in, IEA
- USP44 (ubiquitin specific peptidase 44): involved in, IEA

Further genes annotated to more specific terms (23):
A0A8I3P4A2 ATM BIRC5 BUB1 BUB1B HASPIN IK KLHL22 KNTC1 LOC100684931 LOC100687713 MAD1L1 MAD2L1 PLK1 SPDL1 TEX14 TPR TRIP13 TTK ZNF207 ZW10 ZWILCH ZWINT

GO term: negative regulation of mitotic metaphase/anaphase transition
Any process that stops, prevents, or reduces the frequency, rate or extent of the cell cycle process in which a cell progresses from metaphase to anaphase during mitosis, triggered by the activation of the anaphase promoting complex by Cdc20/Sleepy homolog which results in the degradation of Securin.
Identifier: GO:0045841
Synonyms: down regulation of mitotic metaphase/anaphase transition; down-regulation of mitotic metaphase/anaphase transition; downregulation of mitotic metaphase/anaphase transition
Parent terms: is a regulation of mitotic metaphase/anaphase transition; is a negative regulation of mitotic nuclear division; is a negative regulation of mitotic cell cycle phase transition; is a negative regulation of metaphase/anaphase transition of cell cycle; is a negative regulation of mitotic sister chromatid separation
Regulates: negatively regulates metaphase/anaphase transition of mitotic cell cycle
Child terms with annotated genes: mitotic spindle assembly checkpoint signaling (23)
